Relations of Homo sapiens PSMC6 in curated interaction databases, through Pathway Commons

PSMC6 interacts with ABCF1 (BioGRID) [PMID 22863883]; ACACA (BioGRID) [PMID 26344197, 35831314]; ACBD3 (BioGRID) [PMID 35831314]; ACLY (BioGRID) [PMID 35831314]; ADRM1 (IntAct/BioGRID/HPRD) [PMID 16990800, 22863883, 24811749, 26186194, 26344197, 27114451 and 3 more]; AHCY (IntAct/BioGRID) [PMID 28877994, 35831314]; AIFM1 (BioGRID) [PMID 33961781]; AIMP1 (BioGRID) [PMID 22863883]; AIMP2 (BioGRID) [PMID 22863883]; AKIRIN2 (BioGRID) [PMID 34711951]; AMBRA1 (BioGRID) [PMID 25499913]; ANKZF1 (BioGRID) [PMID 35271311]; AR (BioGRID) [PMID 32814769]; ARFGEF2 (BioGRID) [PMID 35271311]; ARHGAP11B (IntAct/BioGRID) [PMID 32203420]; ARHGEF10L (BioGRID) [PMID 32203420]; ASXL1 (IntAct/BioGRID) [PMID 27705803]; ATG7 (BioGRID) [PMID 35831314]; ATP1A1 (BioGRID) [PMID 35681168]; ATXN3 (BioGRID) [PMID 30455355]; ATXN7 (BioGRID) [PMID 11734547]; BAG1 (BioGRID) [PMID 33961781]; BAP1 (IntAct/BioGRID) [PMID 27705803, 35446349]; BASP1 (BioGRID) [PMID 26344197]; BIRC3 (BioGRID) [PMID 30948266].
PSMC6 interacts with BMAL1 (BioGRID) [PMID 29871923]; BRCA1 (BioGRID) [PMID 26831064]; BYSL (IntAct/BioGRID) [PMID 32296183]; C1orf216 (IntAct/BioGRID/HPRD) [PMID 16189514, 32296183]; CAD (BioGRID) [PMID 26344197, 35831314]; CALCOCO2 (BioGRID) [PMID 33545068]; CALM1 (BioGRID) [PMID 35271311]; CALM2 (BioGRID) [PMID 35271311]; CALM3 (BioGRID) [PMID 35271311]; CCAR2 (BioGRID) [PMID 35831314]; CCDC146 (IntAct/BioGRID) [PMID 25416956]; CCDC74A (BioGRID) [PMID 33961781]; CCDC74B (IntAct/BioGRID) [PMID 26186194, 28514442, 33961781]; CCDC85B (IntAct/BioGRID/HPRD) [PMID 16189514]; CCDC92 (IntAct/BioGRID) [PMID 26186194, 28514442, 33961781]; CCNF (BioGRID) [PMID 36114006]; CCT2 (BioGRID) [PMID 23190606]; CDC37 (IntAct/BioGRID) [PMID 32296183]; CDC42 (BioGRID) [PMID 31478661]; CDC5L (IntAct/BioGRID) [PMID 20467437]; CDK2 (BioGRID) [PMID 21319273]; CDK20 (IntAct/BioGRID) [PMID 23602568]; CDKN3 (BioGRID) [PMID 28675297]; CEP63 (IntAct) [PMID 35709258]; CFTR (IntAct/BioGRID) [PMID 26618866, 36012204].
PSMC6 interacts with CHD4 (BioGRID) [PMID 35831314]; CHMP4C (BioGRID) [PMID 31586073]; CHMP5 (BioGRID) [PMID 35831314]; CILK1 (BioGRID) [PMID 23602568]; CIT (BioGRID) [PMID 31586073]; CLEC16A (BioGRID) [PMID 36538041]; COPS5 (BioGRID) [PMID 31950832]; CPT2 (BioGRID) [PMID 35831314]; CRK (IntAct/BioGRID/HPRD) [PMID 16189514, 26871637, 32296183]; CRKL (IntAct/BioGRID) [PMID 32296183]; CRY1 (BioGRID) [PMID 25756610]; CTNNB1 (BioGRID) [PMID 27684187]; CTTN (IntAct) [PMID 28877994]; CUL3 (BioGRID) [PMID 35563538]; CUL4A (IntAct/BioGRID) [PMID 21145461]; CYB5R2 (IntAct/BioGRID) [PMID 25416956]; CYLD (BioGRID) [PMID 27591049, 31067453]; DCLRE1B (HPRD) [PMID 16990800]; DDI1 (BioGRID) [PMID 27114451]; DDI2 (BioGRID) [PMID 27114451]; DHRS9 (HPRD) [PMID 16990800, 17911097]; DISC1 (IntAct) [PMID 31413325]; DLD (IntAct/BioGRID) [PMID 29128334]; DNAJA1 (BioGRID) [PMID 26344197]; DNAJA4 (BioGRID) [PMID 26344197].
PSMC6 interacts with DNM1L (IntAct/BioGRID) [PMID 29128334]; DPF2 (BioGRID) [PMID 28533407]; DUSP4 (IntAct/BioGRID) [PMID 28675297, 31980649]; DVL2 (BioGRID) [PMID 31340145]; DYNC1LI1 (BioGRID) [PMID 22863883]; ECPAS (IntAct/BioGRID) [PMID 20682791, 24811749, 26344197, 35271311]; EDEM1 (BioGRID) [PMID 32423001]; EEF1A1 (BioGRID) [PMID 26344197]; EGLN3 (BioGRID) [PMID 26972000]; EIF3E (IntAct/BioGRID) [PMID 20890303]; EIF4G1 (BioGRID) [PMID 35831314]; ELOC (HPRD) [PMID 16990800]; EMC9 (BioGRID) [PMID 35271311]; EML4 (BioGRID) [PMID 35831314]; ESR1 (IntAct/BioGRID) [PMID 31527615]; ESR2 (IntAct/BioGRID) [PMID 25604459, 29509190]; EWSR1 (BioGRID) [PMID 24999758]; EYA3 (BioGRID) [PMID 28675297]; EZH2 (BioGRID) [PMID 36517590]; FANCD2 (BioGRID) [PMID 31180492]; FBXO6 (BioGRID) [PMID 22268729]; FDPS (BioGRID) [PMID 35831314]; FGFR3 (IntAct) [PMID 32814053]; FKBP8 (BioGRID) [PMID 17573772]; FLII (BioGRID) [PMID 35831314].
PSMC6 interacts with FN1 (IntAct/BioGRID) [PMID 19738201]; FTSJ1 (IntAct) [PMID 17353931]; FZR1 (BioGRID) [PMID 33306668]; GANAB (BioGRID) [PMID 35831314]; GAPVD1 (BioGRID) [PMID 35831314]; GNB2 (BioGRID) [PMID 37689310]; GOLGA4 (BioGRID) [PMID 35831314]; GOPC (BioGRID) [PMID 35831314]; GRIN2C (IntAct) [PMID 32814053]; GRK5 (BioGRID) [PMID 22952844]; GRN (BioGRID) [PMID 33961781]; GSTM3 (BioGRID) [PMID 35831314]; GTF2A1 (IntAct/BioGRID) [PMID 32296183]; HDAC1 (BioGRID) [PMID 35831314]; HDAC5 (BioGRID) [PMID 21081666]; HDAC6 (BioGRID) [PMID 35676659]; HEXIM1 (BioGRID) [PMID 29845934]; HLA-B (IntAct) [PMID 17353931]; HMGN5 (BioGRID) [PMID 35271311]; HSD17B10 (IntAct/BioGRID) [PMID 29128334]; HSP90AB1 (BioGRID) [PMID 35831314]; HSPA1A (BioGRID) [PMID 35831314]; HSPA1B (BioGRID) [PMID 35831314]; HSPA5 (BioGRID) [PMID 35831314]; HSPA7 (BioGRID) [PMID 35831314].
PSMC6 interacts with HSPA8 (BioGRID) [PMID 32687490]; HSPB1 (IntAct) [PMID 32814053]; HSPH1 (BioGRID) [PMID 35831314]; HUWE1 (BioGRID) [PMID 25147182]; IKBKE (IntAct) [PMID 17353931]; INSIG2 (BioGRID) [PMID 19815544]; INTU (IntAct/BioGRID) [PMID 27173435]; ISG15 (BioGRID) [PMID 34599178]; ISLR (BioGRID) [PMID 33961781]; JKAMP (BioGRID) [PMID 19269966]; JUN (IntAct) [PMID 25609649]; KCNK3 (IntAct) [PMID 36012204]; KDM6B (BioGRID) [PMID 30224337]; KIF14 (BioGRID) [PMID 31586073]; KIF23 (BioGRID) [PMID 31586073]; KIF5B (BioGRID) [PMID 35831314]; KLC1 (BioGRID) [PMID 35831314]; KLF16 (IntAct/BioGRID) [PMID 35140242]; KLF8 (IntAct/BioGRID) [PMID 35140242]; KPNA2 (BioGRID) [PMID 35831314]; KRT18 (BioGRID) [PMID 35831314]; L3MBTL1 (IntAct/BioGRID) [PMID 27705803]; LARP7 (BioGRID) [PMID 29845934]; LMBR1L (BioGRID) [PMID 31073040]; LRPPRC (BioGRID) [PMID 35831314].
PSMC6 interacts with LRRK2 (IntAct) [PMID 24725412]; MAF (BioGRID) [PMID 32842143]; MAPK6 (IntAct/BioGRID) [PMID 26972000]; MAPT (IntAct) [PMID 35063084]; MATR3 (BioGRID) [PMID 35831314]; MCM6 (BioGRID) [PMID 35831314]; MDM2 (BioGRID) [PMID 20479273]; MECOM (BioGRID) [PMID 30462309]; MEPCE (BioGRID) [PMID 29845934]; METTL14 (BioGRID) [PMID 36597993]; METTL3 (IntAct/BioGRID) [PMID 29507755]; MFN1 (BioGRID) [PMID 35271311]; MFN2 (BioGRID) [PMID 32877691]; MID1 (BioGRID) [PMID 26748699]; MOB3C (BioGRID) [PMID 37536630]; MSH6 (HPRD) [PMID 16990800]; MSN (BioGRID) [PMID 35831314]; MTCH1 (BioGRID) [PMID 26344197]; MTOR (BioGRID) [PMID 34171383]; MYC (IntAct/BioGRID) [PMID 17314511, 29467282, 36424410]; MYCN (BioGRID) [PMID 35013218]; MYH10 (BioGRID) [PMID 35831314]; MYH9 (BioGRID) [PMID 35831314]; NAP1L1 (HPRD) [PMID 16990800]; NAPA (IntAct) [PMID 28877994].
PSMC6 interacts with NAPG (IntAct) [PMID 28877994]; NCAPD2 (BioGRID) [PMID 35831314]; NCAPD3 (IntAct) [PMID 29028794]; NCAPH (BioGRID) [PMID 35831314]; NEK2 (BioGRID) [PMID 29863498]; NFX1 (BioGRID) [PMID 31059266]; NOS2 (BioGRID) [PMID 23438482]; NR2C2 (BioGRID) [PMID 30463901]; NSFL1C (BioGRID) [PMID 35552390]; NTRK1 (BioGRID) [PMID 25921289]; OR6T1 (BioGRID) [PMID 33961781]; OTUD4 (BioGRID) [PMID 31138677]; P2RY6 (IntAct/BioGRID) [PMID 30833792]; PAAF1 (IntAct/BioGRID/HPRD) [PMID 15831487, 17353931, 35831314]; PABPC1 (BioGRID) [PMID 35831314]; PDZD8 (BioGRID) [PMID 35271311]; PELO (HPRD) [PMID 16990800]; PHGDH (IntAct) [PMID 28877994]; PIK3R1 (BioGRID) [PMID 26839216]; PINK1 (BioGRID) [PMID 21151955]; PLEKHA4 (BioGRID) [PMID 31091453]; PLEKHA7 (IntAct) [PMID 28877994]; PLS3 (BioGRID) [PMID 35831314]; PMS2 (BioGRID) [PMID 17148452]; POLR2C (BioGRID) [PMID 34079125].
PSMC6 interacts with PPP1R15A (IntAct) [PMID 29109149]; PPP2CA (BioGRID) [PMID 22939629, 35831314]; PPP2R1A (BioGRID) [PMID 35831314]; PPP2R2A (BioGRID) [PMID 35831314]; PPP4R3A (BioGRID) [PMID 35831314]; PPP6C (BioGRID) [PMID 27684187]; PRC1 (BioGRID) [PMID 31586073]; PRKAR2A (BioGRID) [PMID 35831314]; PRKN (BioGRID) [PMID 23503661, 35256949, 35509820]; PRMT5 (BioGRID) [PMID 35831314]; PSMA1 (IntAct/BioGRID) [PMID 19490896, 22939629, 26344197, 27342858, 29636472, 30479383 and 1 more]; PSMA2 (IntAct/BioGRID/HPRD) [PMID 16990800, 19193609, 23212908, 26344197, 27342858, 29636472 and 4 more]; PSMA3 (IntAct/BioGRID/HPRD) [PMID 16990800, 22939629, 26344197, 27342858, 29636472, 30479383 and 1 more]; PSMA4 (IntAct/BioGRID) [PMID 22939629, 26344197, 27342858, 29636472, 30479383, 35271311 and 1 more]; PSMA5 (IntAct/BioGRID/HPRD) [PMID 16990800, 22939629, 26344197, 27342858, 29636472, 30479383 and 2 more]; PSMA6 (IntAct/BioGRID/HPRD) [PMID 16990800, 22939629, 26344197, 27342858, 28292943, 29636472 and 2 more]; PSMA7 (IntAct/BioGRID/HPRD) [PMID 16990800, 22939629, 26344197, 27342858, 29636472, 30479383 and 2 more]; PSMA8 (BioGRID) [PMID 22939629]; PSMB1 (IntAct/BioGRID/HPRD) [PMID 16990800, 22939629, 26344197, 27342858, 29636472, 30479383 and 2 more]; PSMB2 (IntAct/BioGRID) [PMID 22939629, 26344197, 27342858, 29636472, 30479383, 35271311 and 1 more]; PSMB3 (IntAct/BioGRID) [PMID 22939629, 26344197, 27342858, 28514442, 29636472, 30479383 and 3 more]; PSMB4 (IntAct/BioGRID) [PMID 26344197, 27342858, 29636472, 30479383, 33961781, 35831314]; PSMB5 (IntAct/BioGRID) [PMID 22939629, 26344197, 27342858, 29636472, 30479383, 35831314]; PSMB6 (IntAct/BioGRID) [PMID 22939629, 26344197, 27342858, 29636472, 30479383, 35831314]; PSMB7 (IntAct/BioGRID/HPRD) [PMID 16990800, 26186194, 26344197, 27342858, 29636472, 30479383 and 2 more].
PSMC6 interacts with PSMB8 (BioGRID) [PMID 26344197, 35831314]; PSMB9 (IntAct/BioGRID) [PMID 26186194, 28514442, 33961781]; PSMC1 (IntAct/BioGRID/HPRD) [PMID 16990800, 19490896, 22863883, 22939629, 23212908, 24811749 and 9 more]; PSMC2 (IntAct/BioGRID/HPRD) [PMID 9464850, 16990800, 17911097, 19490896, 22863883, 22901813 and 9 more]; PSMC3 (IntAct/BioGRID/HPRD) [PMID 16990800, 19490896, 22275368, 22863883, 22939629, 24811749 and 12 more]; PSMC4 (IntAct/BioGRID/HPRD) [PMID 16990800, 19490896, 22275368, 22939629, 24811749, 26344197 and 8 more]; PSMC5 (IntAct/BioGRID/HPRD) [PMID 11361004, 16763564, 16990800, 19490896, 22275368, 22863883 and 12 more]; PSMD1 (IntAct/BioGRID) [PMID 19490896, 22863883, 22939629, 26344197, 29636472, 30479383 and 2 more]; PSMD10 (IntAct/BioGRID) [PMID 17353931, 19490896, 22939629, 26344197, 33961781, 35271311 and 1 more]; PSMD11 (IntAct/BioGRID/HPRD) [PMID 16990800, 22863883, 22939629, 24811749, 26344197, 29636472 and 3 more]; PSMD12 (IntAct/BioGRID/HPRD) [PMID 16990800, 20890303, 22863883, 22939629, 24811749, 26344197 and 7 more]; PSMD13 (IntAct/BioGRID/HPRD) [PMID 16990800, 17353931, 22863883, 22939629, 24811749, 26344197 and 6 more]; PSMD14 (IntAct/BioGRID) [PMID 17323924, 19412159, 22863883, 22939629, 24811749, 26344197 and 7 more]; PSMD2 (IntAct/BioGRID/HPRD) [PMID 16990800, 19490896, 22863883, 22939629, 26344197, 29636472 and 4 more]; PSMD3 (IntAct/BioGRID) [PMID 22863883, 22939629, 24811749, 26344197, 29636472, 30479383 and 3 more]; PSMD4 (IntAct/BioGRID/HPRD) [PMID 16990800, 17911097, 22863883, 22939629, 23212908, 24811749 and 7 more]; PSMD5 (IntAct/BioGRID) [PMID 19490896, 26344197, 28514442, 33961781, 35831314]; PSMD6 (IntAct/BioGRID/HPRD) [PMID 16990800, 17353931, 22275368, 22939629, 24811749, 26344197 and 4 more]; PSMD7 (IntAct/BioGRID) [PMID 19490896, 19615732, 22863883, 22939629, 24811749, 26344197 and 4 more]; PSMD8 (IntAct/BioGRID) [PMID 22275368, 22863883, 22939629, 23212908, 24811749, 26344197 and 3 more]; PSMD9 (IntAct/BioGRID/HPRD) [PMID 16189514, 19490896, 21516116, 24720748, 25416956, 26186194 and 7 more]; PSME1 (IntAct/BioGRID) [PMID 23706739, 35831314]; PSME2 (BioGRID) [PMID 35831314]; PSME3 (IntAct) [PMID 24811749]; PSME4 (IntAct/DIP/BioGRID) [PMID 18845680, 35271311].
PSMC6 interacts with PTPN11 (BioGRID) [PMID 28675297]; PTPN2 (IntAct/BioGRID) [PMID 27880917, 28675297]; QARS1 (BioGRID) [PMID 22863883]; RAD23A (HPRD) [PMID 16990800]; RAD23B (IntAct/BioGRID/HPRD) [PMID 16990800, 20890303, 22939629, 26344197, 27114451]; RANBP2 (HPRD) [PMID 17911097]; RB1CC1 (BioGRID) [PMID 34226595]; RBM39 (BioGRID) [PMID 28302793]; RCC2 (BioGRID) [PMID 26344197]; RCL1 (HPRD) [PMID 16990800]; RECQL4 (BioGRID) [PMID 29229926]; RFC2 (BioGRID) [PMID 26344197]; RITA1 (BioGRID) [PMID 35701858]; RNH1 (BioGRID) [PMID 35831314]; RPN1 (IntAct) [PMID 24811749, 28877994]; RPN2 (IntAct) [PMID 24811749]; RPRD1B (IntAct) [PMID 28877994]; RPS10 (BioGRID) [PMID 35831314]; RPS12 (BioGRID) [PMID 22863883]; RPS15A (BioGRID) [PMID 22863883]; RPS21 (BioGRID) [PMID 22863883]; RPS27A (BioGRID) [PMID 35271311]; RPS8 (BioGRID) [PMID 22863883]; RPSA (IntAct) [PMID 28877994]; RRBP1 (IntAct) [PMID 28877994].
PSMC6 interacts with RSPRY1 (IntAct) [PMID 28877994]; RUFY1 (BioGRID) [PMID 36282215]; RUVBL1 (BioGRID) [PMID 22939629]; RYBP (IntAct) [PMID 34316702]; S100A6 (BioGRID) [PMID 33961781]; SAFB (IntAct) [PMID 28877994]; SART1 (BioGRID) [PMID 35831314]; SDC4 (IntAct) [PMID 28877994]; SDCBP (IntAct/BioGRID) [PMID 25416956, 32296183]; SEC13 (IntAct) [PMID 28877994]; SEC14L5 (IntAct/BioGRID) [PMID 32296183]; SEC23A (IntAct) [PMID 28877994]; SEC23B (IntAct) [PMID 28877994]; SEC24C (IntAct) [PMID 28877994]; SEC61A1 (BioGRID) [PMID 26344197]; SEH1L (IntAct) [PMID 28877994]; SEM1 (IntAct/BioGRID) [PMID 15610744, 16239144, 24811749, 30479383]; SEMA7A (IntAct) [PMID 28877994]; SEPHS1 (IntAct) [PMID 28877994]; SEPTIN2 (IntAct/BioGRID) [PMID 22939629, 28877994]; SEPTIN7 (IntAct) [PMID 28877994]; SERF2 (HPRD) [PMID 16990800, 17911097]; SERPINH1 (IntAct) [PMID 28877994]; SET (IntAct) [PMID 28877994]; SETD1A (IntAct) [PMID 28877994].
PSMC6 interacts with SF1 (IntAct) [PMID 28877994]; SFPQ (IntAct) [PMID 28877994]; SGF29 (IntAct) [PMID 28877994]; SGTA (IntAct) [PMID 28877994]; SH3GL1 (IntAct) [PMID 28877994]; SH3KBP1 (IntAct) [PMID 28877994]; SHKBP1 (IntAct) [PMID 28877994]; SIAH1 (BioGRID) [PMID 20479273]; SIPA1L3 (IntAct) [PMID 28877994]; SIRT6 (BioGRID) [PMID 24169447]; SLBP (IntAct) [PMID 28877994]; SLC16A11 (IntAct) [PMID 28666119]; SLC4A1AP (BioGRID) [PMID 35831314]; SMARCE1 (IntAct/BioGRID) [PMID 32296183]; SMC2 (BioGRID) [PMID 35831314]; SMN1 (IntAct) [PMID 28877994]; SMN2 (IntAct) [PMID 28877994]; SMTN (IntAct) [PMID 28877994]; SNRNP200 (IntAct) [PMID 24811749]; SNRNP70 (IntAct) [PMID 28877994]; SNW1 (IntAct/BioGRID) [PMID 20467437, 28877994]; SNX9 (IntAct) [PMID 28877994]; SOD1 (IntAct/BioGRID) [PMID 29128334]; SORBS1 (IntAct) [PMID 28877994]; SORBS2 (IntAct) [PMID 28877994].
PSMC6 interacts with SOX2 (BioGRID) [PMID 34732716]; SPAG9 (BioGRID) [PMID 35831314]; SPINT1 (IntAct) [PMID 28877994]; SPRTN (BioGRID) [PMID 33567341]; SPTAN1 (IntAct) [PMID 28877994]; SPTBN1 (IntAct) [PMID 28877994]; SQSTM1 (IntAct/BioGRID) [PMID 28877994, 33545068]; SRC (IntAct) [PMID 28877994]; SRRM2 (IntAct) [PMID 28877994]; SRRT (IntAct) [PMID 28877994]; SSR1 (IntAct) [PMID 28877994]; STAU1 (BioGRID) [PMID 23125841, 36232890]; STIP1 (BioGRID) [PMID 22939629, 33239621]; STOML2 (IntAct) [PMID 28877994]; STON2 (IntAct) [PMID 28877994]; TAGLN (IntAct) [PMID 32774160]; TIPARP (BioGRID) [PMID 35439318]; TMEM31 (BioGRID) [PMID 33961781]; TMEM67 (IntAct/BioGRID) [PMID 26638075]; TNIP2 (BioGRID) [PMID 27609421]; TOP2A (BioGRID) [PMID 35271311]; TPM3 (BioGRID) [PMID 35831314]; TRAF6 (IntAct) [PMID 14743216]; TRIM28 (BioGRID) [PMID 29955894]; TRIM67 (BioGRID) [PMID 36215168].
PSMC6 interacts with TXNL1 (BioGRID) [PMID 22863883]; U2AF2 (BioGRID) [PMID 35831314]; UBA52 (BioGRID) [PMID 35271311]; UBB (IntAct/BioGRID) [PMID 30479383, 35271311]; UBC (IntAct/BioGRID) [PMID 16196087, 23706739, 28190767, 33141564, 35271311]; UBE2C (BioGRID) [PMID 22939629]; UBE2I (BioGRID) [PMID 32296183]; UBE2M (BioGRID) [PMID 28581483]; UBE2Q1 (BioGRID) [PMID 35831314]; UBE3A (BioGRID) [PMID 22645313, 29426014, 30257870]; UBE3C (BioGRID) [PMID 35271311]; UBLCP1 (IntAct/BioGRID) [PMID 27880917, 28539385]; UBQLN1 (BioGRID) [PMID 27114451]; UBQLN2 (IntAct/BioGRID) [PMID 24811749, 27114451, 30442662, 33277362]; UBQLN4 (BioGRID) [PMID 29666234]; UBR4 (BioGRID) [PMID 22863883]; UCHL5 (IntAct/BioGRID) [PMID 18922472, 19490896, 19615732, 22863883, 26186194, 28514442 and 3 more]; UFL1 (BioGRID) [PMID 32807901]; UFM1 (BioGRID) [PMID 22939629]; USP14 (IntAct/BioGRID) [PMID 19615732, 22939629, 26344197, 30425250, 31740976, 31901637]; VCAM1 (IntAct) [PMID 22623428]; VCP (BioGRID) [PMID 35831314]; VIRMA (BioGRID) [PMID 29507755]; VTA1 (BioGRID) [PMID 35831314]; WARS1 (BioGRID) [PMID 35831314].
PSMC6 interacts with WDHD1 (BioGRID) [PMID 35831314]; WDR5 (BioGRID) [PMID 33022573]; WFS1 (IntAct) [PMID 32814053]; WIPI2 (BioGRID) [PMID 30340022]; WWOX (BioGRID) [PMID 30619736]; XRCC6 (BioGRID) [PMID 35271311]; YAP1 (BioGRID) [PMID 25796446]; YBX1 (IntAct) [PMID 23986595]; ZFAND2A (BioGRID) [PMID 33961781]; ZFAND2B (IntAct/BioGRID) [PMID 26186194, 28514442, 33961781]; ZNF598 (BioGRID) [PMID 28685749]; ZRANB1 (BioGRID) [PMID 35944360].
PSMC6 is in a complex with ADRM1 (IntAct) [PMID 14681455, 19489727, 29636472]; PSMA1 (IntAct/CORUM) [PMID 11676531, 11812135, 14681455, 19489727, 29636472]; PSMA2 (IntAct/CORUM) [PMID 11676531, 11812135, 14681455, 19489727, 29636472]; PSMA3 (IntAct/CORUM) [PMID 11676531, 11812135, 14681455, 19489727, 29636472]; PSMA4 (IntAct/CORUM) [PMID 11676531, 11812135, 14681455, 19489727, 29636472]; PSMA5 (IntAct/CORUM) [PMID 11676531, 11812135, 14681455, 19489727, 29636472]; PSMA6 (IntAct/CORUM) [PMID 11676531, 11812135, 14681455, 19489727, 29636472]; PSMA7 (IntAct/CORUM) [PMID 11676531, 11812135, 14681455, 19489727, 29636472]; PSMB1 (IntAct/CORUM) [PMID 11676531, 11812135, 14681455, 19489727, 29636472]; PSMB2 (IntAct/CORUM) [PMID 11676531, 11812135, 14681455, 19489727, 29636472]; PSMB3 (IntAct/CORUM) [PMID 11676531, 11812135, 14681455, 19489727, 29636472]; PSMB4 (IntAct/CORUM) [PMID 11676531, 11812135, 14681455, 19489727, 29636472]; PSMB5 (IntAct/CORUM) [PMID 11676531, 11812135, 14681455, 19489727, 29636472]; PSMB6 (IntAct/CORUM) [PMID 11676531, 11812135, 14681455, 19489727, 29636472]; PSMB7 (IntAct/CORUM) [PMID 11676531, 11812135, 14681455, 19489727, 29636472]; PSMC1 (IntAct/CORUM) [PMID 9148964, 11676531, 11812135, 14681455, 19489727, 29636472]; PSMC2 (IntAct/CORUM) [PMID 9148964, 11676531, 11812135, 14681455, 19489727, 29636472]; PSMC3 (IntAct/CORUM) [PMID 9148964, 11676531, 11812135, 14681455, 19489727, 29636472]; PSMC4 (IntAct/CORUM) [PMID 9148964, 11676531, 11812135, 14681455, 19489727, 29636472]; PSMC5 (IntAct/CORUM) [PMID 9148964, 11676531, 11812135, 14681455, 19489727, 29636472]; PSMD1 (IntAct/CORUM) [PMID 9148964, 11676531, 14681455, 19489727, 29636472]; PSMD10 (CORUM) [PMID 9148964, 11676531]; PSMD11 (IntAct/CORUM) [PMID 9148964, 11676531, 14681455, 19489727, 29636472]; PSMD12 (IntAct/CORUM) [PMID 9148964, 11676531, 14681455, 19489727, 29636472]; PSMD13 (IntAct/CORUM) [PMID 9148964, 11676531, 11812135, 14681455, 19489727, 29636472].
PSMC6 is in a complex with PSMD14 (IntAct/CORUM) [PMID 9148964, 11676531, 14681455, 19489727, 29636472]; PSMD2 (IntAct/CORUM) [PMID 9148964, 11676531, 14681455, 19489727, 29636472]; PSMD3 (IntAct/CORUM) [PMID 9148964, 11676531, 14681455, 19489727, 29636472]; PSMD4 (IntAct/CORUM) [PMID 9148964, 11676531, 11812135, 14681455, 19489727, 29636472]; PSMD5 (CORUM) [PMID 9148964, 11676531]; PSMD6 (IntAct/CORUM) [PMID 9148964, 11676531, 14681455, 19489727, 29636472]; PSMD7 (IntAct/CORUM) [PMID 9148964, 11676531, 14681455, 19489727, 29636472]; PSMD8 (IntAct/CORUM) [PMID 9148964, 11676531, 14681455, 19489727, 29636472]; PSMD9 (CORUM) [PMID 9148964, 11676531]; PSME1 (CORUM) [PMID 11676531]; PSME2 (CORUM) [PMID 11676531]; SEM1 (IntAct) [PMID 14681455, 19489727, 29636472].